Organism: Gallus gallus
Source: Gene Ontology annotations
Aspect: biological process
Evidence codes: IEA electronic annotation

Genes annotated directly (2):
- A0A8V0XUV6: involved in, IEA
- ERCC4 (ERCC excision repair 4, endonuclease catalytic subunit): involved in, IEA

Further genes annotated to more specific terms (21):
POT1, DCP2, PIF1, EXOSC10, NBN, ATM, HNRNPU, SMG6, TERF2, GN3L, STN1, NAT10, TEN1, TERF1, TNKS, PINX1, SLX4, RAD50, TNKS2, RTEL1, ACD

GO term: negative regulation of telomere maintenance
Any process that stops, prevents, or reduces the frequency, rate or extent of a process that affects and monitors the activity of telomeric proteins and the length of telomeric DNA.
Identifier: GO:0032205
Synonyms: down regulation of telomere maintenance; down-regulation of telomere maintenance; downregulation of telomere maintenance
Parent terms: is a regulation of telomere maintenance; is a negative regulation of DNA metabolic process; is a negative regulation of chromosome organization
Regulates: negatively regulates telomere maintenance
Child terms with annotated genes: negative regulation of telomere maintenance via recombination (1); negative regulation of telomere capping (5); negative regulation of telomere maintenance via telomere lengthening (16); negative regulation of telomere maintenance in response to DNA damage (2); negative regulation of telomeric loop disassembly (2)
